# KEGG_MEDICUS_REFERENCE_DOPAMINE_DRD_GNAI_O_SIGNALING_PATHWAY

Organism: Homo sapiens
Source: MSigDB 2026.2.Hs, KEGG MEDICUS pathways

Pathway Definition from KEGG: Dopamine -> DRD -> (GNAI,GNAO) -| ADCY5. Dopamine-DRD-GNAI/O signaling pathway. Pathway ID: N01898. Pathway type: Reference. Pathway class: nt06544 Neuroactive ligand signaling.

Members (8):
- DRD2 (dopamine receptor D2)
- GNAI3 (G protein subunit alpha i3)
- GNAO1 (G protein subunit alpha o1)
- DRD3 (dopamine receptor D3)
- GNAI1 (G protein subunit alpha i1)
- DRD4 (dopamine receptor D4)
- GNAI2 (G protein subunit alpha i2)
- ADCY5 (adenylate cyclase 5)

Exact source: N01898
